Organism: Homo sapiens
Source: Enrichr library Rummagene signatures
Set type: gene sets mined from supplementary tables of open-access papers
Resource: https://rummagene.com/

Labelled down (10):
- BRCA1 (BRCA1 DNA repair associated)
- CEBPA (CCAAT enhancer binding protein alpha)
- EBF1 (EBF transcription factor 1)
- EP300 (EP300 lysine acetyltransferase)
- FOXA2 (forkhead box A2)
- GTF2B (general transcription factor IIB)
- HDAC2 (histone deacetylase 2)
- RELB (RELB proto-oncogene, NF-kB subunit)
- SOX4 (SRY-box transcription factor 4)
- TCF12 (transcription factor 12)

Gene list: PMC8889623-NIHMS1774555-supplement-Table S4.xlsx-LNCaP MRA-LNCaP DHT DOWN
Study: PMC8889623
